# Luminal epithelial cell, Breast

Organism: Mus musculus
Source: CellMarker 2.0
Tissue: Breast
Condition: normal

Marker genes (1):
- E-cadherin: experiment (PMID 30930118)

Cell Ontology: CL:0002326
Papers: Intraclonal Plasticity in Mammary Tumors Revealed through Large-Scale Single-Cell Resolution 3D Imaging. Cancer cell 2019 (PMID 30930118)
